HCC44
Homo sapiens, Harmonizome dataset Klijn et al., Nat. Biotechnol., 2015 Cell Line Gene Expression Profiles

Set type: cell line
Association: gene-cell line associations by differential expression of gene across cell lines
Measurement: gene expression by RNA-seq

High expression (503):
L3HYPDH ATAD3B MTG2 IKBKG ATAD3A KLHL21 OTULIN DNLZ NOC2L DNAJC11 TERF1 EIF5A THAP3 BRD9 RUVBL2 JCAD CCT5 SNRPA1 ZFP64 HSPBP1 MRPL52 ZNF622 NCLN MIR1181 GPR135
TRIO AKT1S1 RPP40 FASTKD3 LHB IRF3 NOL9 TPRA1 AP2S1 AURKAIP1 PUSL1 NOP9 DVL1 IPO4 CCDC127 CDK11B IL11 SNRNP70 GRWD1 SNORD86 NCF2 CRISPLD2 UBE2J2 DMAC2 ITIH4
ARL13A MRPL20 ADRM1 INTS11 AGRN ZGPAT SH2D2A RIOX1 NSUN2 ZC3H18 SDHA TOMM40 GPR68 AJM1 LRRC47 ABHD16B GUSBP1 HOXA3 PANK4 SMOX MTRR CDC37 BCCIP TM4SF19 NDUFS6
SNORA26 HCG18 NAGS EIF4G1 PRMT5-AS1 PROSER2 C1orf159 TM4SF19-DYNLT2B SNORD1C TRIP13 SYMPK PDCD5 EMC8 FBXW9 NOL7 SBNO2 EIF5A2 BCL2L12 DHX38 NPHP4 PGM5P2 PRMT5 THOP1 PSMG4 PPP4R1L
LOC148413 NOB1 RTEL1 PFN1 SHKBP1 U2AF2 MRPS12 CIDEB SNORD74 ZNF584 USP10 LOC100289580 ERCC2 AFG3L1P CDK11A RER1 UTP4 SLX9 HHIPL2 AMD1 PLEKHN1 WASH3P GET3 TMEM161A KLHL17
ALPK3 SIRT7 GADD45GIP1 ATAD3C KATNB1 B9D2 LOC401010 VAC14-AS1 LRRK1 ROPN1L IFRD2 GPR75 TRMT61A SDF4 CHMP6 PSMB5 SUSD1 NLE1 DNTTIP2 HMGA1 TAP2 DDX24 TEX28 ARL9 SNORD49A
FKRP CCNK PNKP ICE1 BMI1 MON1A TRIM16L FBXL13 SNORA17B GTF2F1 SLC7A6 SLIRP SNORD23 KCNAB2 CLPTM1L LRRC59 MRPS22 ARFGAP1 FLNC ATP6V1D RBM42 EIF5 TGFBR3L BAZ1A PIEZO1
PSMD11 REXO4 NOC4L MOK NUDC BABAM1 COMMD3-BMI1 LINC00115 RNF207 LY6G5C EXOC3 PROSER3 OAZ3 ZNF503 RING1 AP4S1 TRMT1 VAC14 ZNF787 SELENOM YDJC AKAP8 DHX34 ZNF593 XRCC3
FTL MYBBP1A VAMP3 EIF2S1 PSMD2 H2AC17 BCAT2 RTEL1-TNFRSF6B TTLL5 UCKL1-AS1 ICMT MRPL36 RUVBL1 SNORD33 PRPF6 NRDE2 HSPB6 BANP TIPARP-AS1 SMPD2 TMX1 PPAN SNORD37 EXOC3-AS1 AP2A1
ZNF324B ELOF1 VPS9D1-AS1 ZNF526 PVR SNORD88B MLKL WDR4 SNORD99 AFAP1-AS1 TANGO6 FXYD5 PLXNA1 PPIF PNP SIPA1L1 PTGR1 SPHK1 CCDC61 PNMA1 ALKBH1 LOC729737 CACTIN DHX16 PRPF31
CAGE1 ZNRD2 CD99L2 SAMD9 COL7A1 NIP7 COMMD3 KEAP1 PLEK2 MIGA2 DYNC1H1 RPL28 PMEL TXNL4B PRMT1 SLC43A2 MRPL41 TRIM54 ZBTB48 FRMD3 MPP3 AURKA MELTF CACTIN-AS1 ZNF544
HSP90AA4P MIDN SNORD57 RAE1 PTGES NICOL1 PFAS MIR1307 RPL13AP20 POMT2 CEP104 TRIM28 DHRS4 NADK FANCM PEF1 TUBA1C MOCOS ATPSCKMT MLANA MCAM GPAT2 GNPNAT1 BAX TPD52L2
DHX37 NPC1 EXOSC5 LOC100288069 MIR1204 LYRM4 LINC01128 SLC19A1 TRAF1 MYO19 PARK7 COG8 PROB1 METTL3 SKI PMPCA KLHDC4 SNORD35A DDX49 ALKBH6 ZSCAN22 MIR4754 ELOA ACTRT3 KIFC3
UROD TUBB DNAH5 GNB1 MRPS2 CENPBD2P NPR3 DOHH ADAT3 PLEKHG5 UCHL3 RRS1 ENTR1 CFAP251 PROSER2-AS1 NGDN YBX3P1 CINP PDCD6 COLGALT1 PSMA7 EXOSC2 GALR2 BCL3 EBNA1BP2
TAS1R3 MUC4 OPA3 ZNF283 TUBA1B MIR324 MIR1292 TNFRSF6B DNM1 DLST C19orf48P HGS ZNF574 SNORA17A TRAF2 CDK10 MOGS SNAPC4 STRN4 H2AC13 SNORD88C PVT1 MIR636 ALDH16A1 H3C10
MRPL9 NOM1 SCAF1 PPIL6 TDP2 SCN1B MRM3 CNN1 NTMT1 CEP72 WFDC3 PPAN-P2RY11 SKIC2 RPL17 RASIP1 FLNA ACTN1 MIR3661 COPS3 MGAT2 FARSA SNORD68 SERPINB9 SNORD17 NUP62
ADORA2B SCARB1 STRIP2 NAMPT HOXA5 YOD1 TSLIG3A PPRC1 LOC100132287 SNORD48 DAPK3 DGCR11 ZNF276 GATAD2A ST3GAL2 EMC9 CSTF1 TRIR PITRM1 WDR46 PRORP ELAC2 SUPT5H PEAR1 IGF2R
MIR4745 UBE2MP1 TIMM50 FTO-IT1 RMRP RRP9 BAIAP2 ZNF8 H2AC15 MRPS24 GEMIN4 ODF2L MIR4741 CLPP CFAP45 PRR12 LAMA5 TRIM27 TERT ZNRF2P1 RCC1L ATR GMEB2 ARCN1 APRT
H2BC11 DGKH SP140 ATG14 AKR1B1 DANCR DOCK10 SNORD32A NOSIP SIVA1 SNORD34 MELTF-AS1 SAMD9L PITRM1-AS1 TMEM11 BORCS8 FAM184B SF3B5 NEDD8 H2AC6 ASAH2B TRAPPC2L DRG2 WARS2 POLR2E
TUBB4B GREB1L H2BC12 ZNF185 KPNB1 RBM19 LRP8 URGCP-MRPS24 CSTF2 SNORD65 ARMH3 NACC1 CRPPA SNORD52 ZBTB2 MT1E DCUN1D4 ZNF324 PSMD12 GRAMD1B ADAM8 DAP COTL1 TRAF3 HEATR3
H4C8 AHSA1 SNORD2

Low expression (572):
ZNF805, ZNF17, ZNF416, EPOR, ZNF264, ZNF625-ZNF20, ASPHD2, ZNF136, DLG2, ZNF543, ZNF154, ZNF107, ZNF816, ZNF875, ZNF600, LOC100287896, ZNF527, ZNF321P, ZNF431, ANKRD53, ZNF701, TMEM116, SMPD5, CARF, ZNF430,
ZNF442, OSGEPL1, ZNF816-ZNF321P, IDH1-AS1, ZNF548, ZNF573, NUDT7, SC5D, DNAJC27-AS1, ZNF211, ZNF680, TCEANC, GEMIN8, ZNF138, ZNF419, SCAPER, CYB5D2, PRMT6, LOC100130027, LIPT2, ZNF708, TNRC6C, ZNF776, ZNF468, VPS28,
RSPH9, LRRC37B, AP4B1, RAD21, DYRK4, ZNF772, COXFA4L2, ZNF91, ZNF607, FAM117A, ZNF611, NODAL, ZNF177, ZNF28, SNX1, OSER1-DT, SNN, ICOSLG, TRAPPC2B, TRAM2-AS1, KCTD18, ZNF517, CBLN3, RAB11A, IRAK1BP1,
ZNF547, KCNE2, ICMT-DT, ZNF253, RALGAPB, ETFBKMT, L3MBTL3, ELMO2, ZNF420, ZNF845, ERO1B, ZNF14, RNF170, ZNF555, ZNF749, SLC4A1, IPO5P1, MYADML2, SLC24A1, TRAPPC9, CCSAP, ZNF559-ZNF177, ZNF578, TLE6, TTC39B,
THSD1, SPPL3, FAR1, CPT1B, SMIM19, MYBPC2, ZNF773, MAP7D2, ZNF320, PPP2R3B, LOC100506207, CCDC15, SPG11, PTP4A3, TAPT1, OAZ2, MRPS21, SEMA4G, ADNP, SGK2, ZNF160, STARD4, ZNF7, FUT2BP, RNF141,
PDE6G, PRKRA, CLTRN, MTHFR, LOC100506753, ZNF550, ZNF350, BKGD, DGAT1, ZKSCAN2, STAU2, PJVK, GAA, ZCRB1, MMUT, VPS37D, LINC01431, NTAQ1, ATP6V1B1, NSMCE3, ZNF559, SP3, E2F8, PARP16, KCNQ1OT1,
RRM2B, PELI3, PLEKHG1, MIAT, UNC13A, CA5B, ZNF329, ZFTRAF1, SMIM45, ZNF675, ZNF850, ACAT1, ZNF175, H4C5, PCIF1, ZNF709, ARMCX3-AS1, MAP4K1, TMEM151A, TNNC1, HADH, IFT52, LOC100288778, LMF1, ATRAID,
ACRBP, ZNF808, PDE6B, SNORA71E, CACFD1, ACHE, PRDX5, OFD1, ZNF714, CFAP68, NFYC, SRGAP3, ZNF273, NSMCE2, CRIPAK, GUCA1B, PPIL3, ZNF738, ARL8A, RNF19A, PLCD1, MAGIX, UNC50, IL11RA, EBAG9,
ZNF530, RASGRF2, SELENOP, HESX1, DBP, ZNF768, AP4B1-AS1, AP3S2, STPG3-AS1, BBS2, LOC285074, C1QL4, SNX30, ARMCX6, POLB, ACSS2, ZNF493, THAP9, ZNF417, TMEM8B, PIM1, GSTA4, CCNB3, DAPK2, ZNF83,
CCDC92, ZNF304, RAPGEF4, MT-ND6, LOC100130157, CHN2, INTS6L, LGALSL, WDSUB1, MGARP, BBS1, LOC202181, TLCD3B, RAB3D, ARIH1, DSN1, TMEM128, GPR155, LOC390937, MMAA, ZYG11B, FANCF, TIPE1, SCML2, FAM47E,
KAT8, SNUPN, LNPK, ZNF623, ZNF586, NLGN3, ARPIN-AP3S2, HERC2P10, ZNF134, SLC9A8, MAPK3, TSNARE1, ARMCX3, FOXH1, LOC100093631, GP6, ZNF488, RASSF2, RTF1, TEX14, SLC66A3, DNAJB2, CRTC3, ITGA9, PRODH,
ADCK2, PIGU, FTCDNL1, CCR10, LOC100507501, RNF187, RDM1, MAPKBP1, NBPF3, KLHL12, CFAP96, HIRIP3, KRAS, DRC1, PCDHB10, LOC100507217, CEL, ACADSB, KHK, RAB6A, RAB5B, DCAF17, CCDC152, MGST3, ACSL1,
INE2, TMBIM4, MAP4K2, SUMO1, CACNB4, SYBU, ARFGEF2, LRRC37A3, COX18, KHDRBS3, MUC20, CATSPER2P1, MIR1244-2, WASHC5, LOC100129550, EEIG2, RAB25, C1QL1, PDCD7, CDKL5, CHAC1, TESK2, SERPINI1, C10orf143, SPMIP4,
RNF103, FOXN2, MVK, CIRSR, SERINC4, MED13L, ALKBH2, ZNF77, DGCR6, NAGA, ZC3H6, ZNF318, MSMO1, NGFR, GOT1, LOC100506679, SAXO4, ZNF813, LOC143188, USP27X, GDF9, CA11, MAP2K5, TLL2, ZC3H12B,
NORAD, KAT6A, ZFP30, TMEM232, RETREG2, SIMC1, ADM2, ELAPOR2, PDE6D, FGD5-AS1, LZTFL1, LRRCC1, TCEAL8, DNAH10, TMEM205, CPNE3, TMEM68, TLN2, PRSS27, GLB1L2, CPED1, ARL1, NIF3L1, GLIDR, TMEM170B,
AFTPH, CTDSP2, FDFT1, C2orf68, FAM86C2P, MIR210HG, PIGV, CRELD1, STARD10, COX6C, LOC100134368, HS1BP3, UBXN4, INTS14, ATP6AP1L, ITGA2B, UTP23, ZNG1E, TCP10L, RHOU, LZIC, AKAP7, ODAD1, HIBCH, SAP30L,
USP30, SLC29A4, SEPTIN1, ARB2A, PLIN4, ARPP19, CNTLN, KCNMB4, TBC1D10C, ZNF681, TCTA, IFT140, GOLGA7, MARK4, SYNE1, STARD5, ZNF268, TKFC, CBX7, LYRM9, ASNS, CNOT11, TPSG1, DNAAF8, STK16,
LINC01144, GAL3ST4, MMAB, PARD3B, ECHDC1, PDE4C, TMEM62, FCHSD2, TMEM225B, TMEM219, PARN, SLC5A2, ZNF695, RALGPS1, ADAP2, RBM20, EIF4E3, GNMT, MOB4, ANKRD37, STX18-AS1, MIR570HG, OXR1, C8orf76, LINC00339,
SHOC2, NHLRC3, VMAC, GORASP2, PRKX, SLF1, BICRAL, PEX11A, IDH1, KLC4, ZFP62, TANK, MSX1, ZFAND6, FBXO24, RCCD1, PHF20L1, HMG20A, FAM8A1, AZIN1, ATP5MC3, PHGDH, VMA22, NCOA3, RBM44,
HDAC8, DNASE1L2, SQLE, LRRC75B, FAM219B, UBTD2, SARM1, FBXO3, LY75-CD302, EMC2, ANKRA2, VPS13C, THRA, STK3, CAMK2B, SYNC, FEM1B, KLHL22, NARS2, ACKR2, H2BC8, MYADM, MGAT4A, DNAH12, SAYSD1,
UBE3B, TP53INP1, VPS54, CBR4, ZNF554, PROZ, CTDSPL, MIR4469, SARAF, YIPF6, RUSF1, ST13, LPGAT1, ZHX1-C8orf76, ACTA1, AMZ2P1, SLC12A6, STARD4-AS1, FOXJ2, STAU1, TSEN15, MIF4GD, PRSS12, PPP1R3F, SLC8A2,
NDUFA6-DT, E2F2, UQCRBP1, INO80D, AGO4, LANCL1, TMC3, BBS4, PMM1, TESK1, PHKA2, ERAP1, TMEM86A, PIK3AP1, WAS, MT-TE, BNIP3L, CNOT8, GUCY2C, WASHC3, ZNF497, LOC390806, C2orf69, COX20, UBL7,
WBP1, UPRT, B4GALT5, RPRD1B, VAMP2, LOH12CR2, WHAMM, VWA5A, CD99P1, LIN54, MISO1, EMILIN1, UBXN2B, IL17RA, ZNF614, VPS29, CTSV, NIT1, TP53, ZNF615, UBE2R2, ACSL3
